GO term: alpha-sialidase activity
Species: Danio rerio
Database: Gene Ontology annotations
Description: Catalysis of the hydrolysis of alpha-glycosidic linkages in oligo- or poly(sialic) acids.
Identifier: GO:0016997
Parent terms: is a hydrolase activity, hydrolyzing O-glycosyl compounds
Child terms with annotated genes: exo-alpha-sialidase activity (5)
Aspect: molecular function
Evidence codes: IDA direct assay

Genes annotated directly (1):
- neu3.1 (sialidase 3 (membrane sialidase), tandem duplicate 1): enables, IDA PMID:32980954

Further genes annotated to more specific terms (4):
- neu3.5 (sialidase 3 (membrane sialidase), tandem duplicate 5)
- neu3.4 (sialidase 3 (membrane sialidase), tandem duplicate 4)
- neu4 (sialidase 4)
- neu3.3 (sialidase 3 (membrane sialidase), tandem duplicate 3)
